# regulation of protein complex stability (GO:0061635)

Organism: Homo sapiens
Source: miEAA, GO Annotations indirect mature

microRNAs (255):
hsa-miR-93-5p, hsa-miR-519c-3p, hsa-miR-4297, hsa-miR-218-5p, hsa-miR-876-5p, hsa-miR-519a-3p, hsa-miR-744-5p, hsa-miR-3165, hsa-miR-607, hsa-miR-4285, hsa-miR-484, hsa-miR-6837-5p, hsa-miR-1297, hsa-miR-20b-5p, hsa-miR-4671-5p, hsa-miR-4668-5p, hsa-miR-16-5p, hsa-miR-1253, hsa-miR-3692-3p, hsa-miR-5690, hsa-miR-19b-3p, hsa-miR-373-5p, hsa-miR-3671, hsa-miR-106a-3p, hsa-miR-6880-5p,
hsa-miR-31-5p, hsa-miR-424-5p, hsa-miR-1248, hsa-miR-7153-5p, hsa-miR-1249-5p, hsa-miR-3925-5p, hsa-miR-4456, hsa-miR-205-5p, hsa-miR-454-3p, hsa-miR-320a-3p, hsa-miR-597-3p, hsa-miR-587, hsa-miR-365b-3p, hsa-miR-1292-3p, hsa-miR-4460, hsa-miR-6851-3p, hsa-miR-515-5p, hsa-miR-1247-3p, hsa-miR-615-3p, hsa-miR-92a-3p, hsa-miR-8075, hsa-miR-1914-5p, hsa-miR-4694-3p, hsa-miR-26b-5p, hsa-miR-365a-3p,
hsa-miR-4783-3p, hsa-miR-381-3p, hsa-miR-324-3p, hsa-miR-877-3p, hsa-miR-516b-5p, hsa-miR-5093, hsa-miR-4307, hsa-miR-3064-3p, hsa-miR-877-5p, hsa-miR-5582-5p, hsa-miR-33a-3p, hsa-miR-6778-3p, hsa-miR-5586-5p, hsa-miR-153-5p, hsa-miR-103a-3p, hsa-miR-6775-3p, hsa-miR-30a-5p, hsa-miR-8071, hsa-miR-1246, hsa-miR-656-3p, hsa-miR-5692a, hsa-miR-138-2-3p, hsa-miR-4434, hsa-miR-4753-3p, hsa-miR-4778-3p,
hsa-miR-4712-3p, hsa-miR-6829-3p, hsa-miR-6745, hsa-miR-448, hsa-miR-1290, hsa-miR-1298-5p, hsa-miR-33a-5p, hsa-miR-5001-3p, hsa-miR-6501-3p, hsa-miR-4796-3p, hsa-miR-7853-5p, hsa-miR-4537, hsa-miR-4516, hsa-miR-4717-5p, hsa-miR-1304-3p, hsa-miR-1972, hsa-miR-6741-3p, hsa-miR-519b-3p, hsa-let-7b-5p, hsa-miR-26a-2-3p, hsa-miR-4520-3p, hsa-miR-363-5p, hsa-miR-195-5p, hsa-miR-545-3p, hsa-miR-646,
hsa-miR-2467-3p, hsa-miR-4436b-5p, hsa-miR-5697, hsa-miR-4740-3p, hsa-miR-100-5p, hsa-miR-15b-5p, hsa-miR-301a-3p, hsa-miR-6499-3p, hsa-miR-338-3p, hsa-miR-423-5p, hsa-miR-4524a-5p, hsa-miR-4465, hsa-miR-4257, hsa-miR-338-5p, hsa-miR-5581-5p, hsa-miR-142-5p, hsa-miR-20a-5p, hsa-miR-8069, hsa-miR-152-5p, hsa-miR-6791-3p, hsa-miR-4772-3p, hsa-miR-3163, hsa-miR-6890-3p, hsa-miR-497-5p, hsa-miR-107,
hsa-miR-10a-5p, hsa-miR-129-5p, hsa-miR-941, hsa-miR-7-5p, hsa-miR-5590-3p, hsa-miR-149-5p, hsa-miR-582-3p, hsa-miR-580-3p, hsa-miR-625-3p, hsa-miR-4327, hsa-miR-503-5p, hsa-miR-18a-3p, hsa-miR-17-5p, hsa-miR-3152-5p, hsa-miR-6838-5p, hsa-miR-3978, hsa-miR-4782-5p, hsa-miR-6509-3p, hsa-let-7e-5p, hsa-miR-106a-5p, hsa-miR-3926, hsa-miR-26a-1-3p, hsa-miR-3616-3p, hsa-miR-1238-3p, hsa-miR-1307-3p,
hsa-miR-6801-3p, hsa-miR-3167, hsa-miR-802, hsa-miR-526b-3p, hsa-miR-548s, hsa-miR-6836-3p, hsa-miR-6509-5p, hsa-miR-340-5p, hsa-miR-4511, hsa-miR-6826-3p, hsa-miR-4426, hsa-miR-19a-3p, hsa-miR-4468, hsa-miR-6734-3p, hsa-miR-32-3p, hsa-miR-3609, hsa-miR-4638-5p, hsa-miR-519d-3p, hsa-miR-5703, hsa-miR-548p, hsa-miR-4778-5p, hsa-miR-335-3p, hsa-miR-4295, hsa-miR-6841-5p, hsa-miR-105-5p,
hsa-miR-130b-5p, hsa-miR-5706, hsa-miR-186-3p, hsa-miR-106b-5p, hsa-miR-1291, hsa-miR-6082, hsa-miR-4800-5p, hsa-miR-8063, hsa-miR-3666, hsa-miR-7114-5p, hsa-miR-627-3p, hsa-miR-301b-3p, hsa-miR-520g-3p, hsa-miR-374a-5p, hsa-miR-520h, hsa-miR-4282, hsa-miR-6515-5p, hsa-miR-5580-5p, hsa-miR-3667-3p, hsa-miR-4727-3p, hsa-miR-146b-5p, hsa-miR-6868-3p, hsa-miR-146a-5p, hsa-miR-6074, hsa-miR-4786-5p,
hsa-miR-6859-3p, hsa-miR-331-3p, hsa-miR-5197-3p, hsa-miR-3909, hsa-miR-134-3p, hsa-miR-25-3p, hsa-miR-26a-5p, hsa-miR-130b-3p, hsa-miR-670-3p, hsa-miR-548ah-5p, hsa-miR-6834-3p, hsa-miR-5089-3p, hsa-miR-671-3p, hsa-miR-711, hsa-miR-2278, hsa-miR-4698, hsa-miR-6810-3p, hsa-miR-151a-5p, hsa-miR-5007-3p, hsa-miR-4272, hsa-miR-1279, hsa-miR-6849-5p, hsa-miR-377-3p, hsa-miR-548e-5p, hsa-miR-371b-5p,
hsa-miR-328-3p, hsa-miR-7161-3p, hsa-miR-8055, hsa-miR-4531, hsa-miR-4685-5p, hsa-miR-3138, hsa-miR-769-5p, hsa-miR-4530, hsa-miR-4647, hsa-miR-561-3p, hsa-miR-130a-3p, hsa-miR-4774-3p, hsa-miR-152-3p, hsa-miR-519e-5p, hsa-miR-4662b, hsa-miR-5087, hsa-miR-1252-3p, hsa-miR-3681-5p, hsa-miR-6852-3p, hsa-miR-498-5p, hsa-miR-4662a-3p, hsa-miR-335-5p, hsa-miR-1299, hsa-miR-6797-5p, hsa-miR-1260b,
hsa-miR-4704-5p, hsa-miR-15a-5p, hsa-miR-616-5p, hsa-miR-519d-5p, hsa-miR-4524b-5p
